Disease: nonphotosensitive trichothiodystrophy 7
Species: Danio rerio
Database: Alliance of Genome Resources disease annotations
Description: A nonphotosensitive trichothiodystrophy characterized by cysteine- and threonine-deficient hair that displays a diagnostic alternating light and dark 'tiger-tail' banding pattern under polarization microscopy, as well as ichthyosis that has material basis in homozygous or compound heterozygous mutation in the TARS1 gene on chromosome 5p13.3.
Identifier: DOID:0111870
Synonyms: TARS1-RELATED CONDITION; TTD7
Parent terms: is a autosomal recessive disease; is a nonphotosensitive trichothiodystrophy
Evidence codes: IEA electronic annotation

Associated genes (1):
- tars1 (threonyl-tRNA synthetase 1): implicated via orthology, IEA based on TARS1 (Hsa)
